microRNA set: Highly expressed in Smooth muscle cell
Species: Mus musculus
Database: miEAA, Cellular miRNAome Highly expressed mature

microRNAs (11):
mmu-let-7i-5p mmu-miR-143-3p mmu-miR-27a-3p mmu-miR-21a-5p mmu-miR-10a-5p mmu-miR-22-3p mmu-miR-151-3p mmu-miR-26a-5p mmu-let-7f-5p mmu-miR-100-5p mmu-let-7c-5p
